Organism: Saccharomyces cerevisiae S288C
Source: Saccharomyces Genome Database phenotype annotations

Genes whose perturbation gives this phenotype (6):
- NHX1 (bifunctional K:H/Na:H antiporter NHX1): null, classical genetics PMID:15635088; reduction of function, classical genetics PMID:24065030
- ERV14 (cornichon family protein): null, classical genetics PMID:26440927
- SNR65 (ncRNA): null, classical genetics, measured during exponential growth PMID:18256246
- NAT3 (peptide alpha-N-acetyltransferase complex B subunit NAT3): null, classical genetics PMID:16467477
- BMH1 (14-3-3 family protein BMH1): null, classical genetics PMID:22484491
- MDM20 (Mdm20p): null, classical genetics PMID:16467477

Phenotype: ionic stress resistance: decreased (potassium chloride)
Parent terms: is a ionic stress resistance: decreased
